Gene set: GOBP_LEUKOCYTE_DEGRANULATION
Species: Homo sapiens
Database: MSigDB 2026.2.Hs, GO biological process
Description: leukocyte degranulation
Exact source: GO:0043299

Members (70):
- RAC2 (Rac family small GTPase 2)
- CORO1A (coronin 1A)
- GRP (gastrin releasing peptide)
- GPR15LG (G protein-coupled receptor 15 ligand)
- CD300A (CD300a molecule)
- STX4 (syntaxin 4)
- STXBP3 (syntaxin binding protein 3)
- FCGR2B (Fc gamma receptor IIb)
- NCKAP1L (NCK associated protein 1 like)
- CEACAM1 (CEA cell adhesion molecule 1)
- PDPK1 (3-phosphoinositide dependent protein kinase 1)
- LAMP1 (lysosome associated membrane protein 1)
- CLNK (cytokine dependent hematopoietic cell linker)
- LGALS9 (galectin 9)
- CD160 (CD160 molecule)
- SNAP23 (synaptosome associated protein 23)
- FERRY3 (FERRY endosomal RAB5 effector complex subunit 3)
- VAMP8 (vesicle associated membrane protein 8)
- AP1G1 (adaptor related protein complex 1 subunit gamma 1)
- SPHK2 (sphingosine kinase 2)
- GNAQ (G protein subunit alpha q)
- NR4A3 (nuclear receptor subfamily 4 group A member 3)
- ANXA3 (annexin A3)
- ITGB2 (integrin subunit beta 2)
- NKG7 (natural killer cell granule protein 7)
- ITGAM (integrin subunit alpha M)
- FES (FES proto-oncogene, tyrosine kinase)
- SNX4 (sorting nexin 4)
- VAMP2 (vesicle associated membrane protein 2)
- CCR2 (C-C motif chemokine receptor 2)
- CD84 (CD84 molecule)
- STX11 (syntaxin 11)
- BTK (Bruton tyrosine kinase)
- SYK (spleen associated tyrosine kinase)
- MRGPRX2 (MAS related GPR family member X2)
- LYN (LYN proto-oncogene, Src family tyrosine kinase)
- FCGR3A (Fc gamma receptor IIIa)
- F2RL1 (F2R like trypsin receptor 1)
- KIT (KIT proto-oncogene, receptor tyrosine kinase)
- VAMP7 (vesicle associated membrane protein 7)
- ADGRE2 (adhesion G protein-coupled receptor E2)
- CBL (Cbl proto-oncogene)
- HCK (HCK proto-oncogene, Src family tyrosine kinase)
- HLA-F (major histocompatibility complex, class I, F)
- KLRC2 (killer cell lectin like receptor C2)
- KLRF2 (killer cell lectin like receptor F2)
- CD177 (CD177 molecule)
- FGR (FGR proto-oncogene, Src family tyrosine kinase)
- GATA2 (GATA binding protein 2)
- SLC18A2 (solute carrier family 18 member A2)
- S100A13 (S100 calcium binding protein A13)
- UNC13D (unc-13 homolog D)
- RAB44 (RAB44, member RAS oncogene family)
- CHGA (chromogranin A)
- SCN11A (sodium voltage-gated channel alpha subunit 11)
- STXBP2 (syntaxin binding protein 2)
- PIK3CG (phosphatidylinositol-4,5-bisphosphate 3-kinase catalytic subunit gamma)
- ADORA3 (adenosine A3 receptor)
- IGHE (immunoglobulin heavy constant epsilon)
- CCL3 (C-C motif chemokine ligand 3)
- TAC1 (tachykinin precursor 1)
- STXBP1 (syntaxin binding protein 1)
- GAB2 (GRB2 associated binding protein 2)
- MILR1 (mast cell immunoglobulin like receptor 1)
- FCER1A (Fc epsilon receptor Ia)
- GATA1 (GATA binding protein 1)
- PLA2G3 (phospholipase A2 group III)
- PIK3CD (phosphatidylinositol-4,5-bisphosphate 3-kinase catalytic subunit delta)
- SPI1 (Spi-1 proto-oncogene)
- GNAI1 (G protein subunit alpha i1)
